Organism: Mus musculus
Source: Alliance of Genome Resources disease annotations
Evidence codes: IEA electronic annotation; TAS traceable author statement

Associated genes (68):
- Hba-a2 (hemoglobin alpha, adult chain 2): marker via orthology, IEA based on HBA1 (Hsa), HBA2 (Hsa)
- Hbb-bs (hemoglobin, beta adult s chain): marker via orthology, IEA based on HBB (Hsa)
- Ep300 (E1A binding protein p300): implicated via orthology, IEA based on Ep300 (Rno) | marker via orthology, IEA based on EP300 (Hsa)
- Chi3l1 (chitinase 3 like 1): marker via orthology, IEA based on CHI3L1 (Hsa)
- Tert (telomerase reverse transcriptase): implicated via orthology, IEA based on TERT (Hsa)
- Stat3 (signal transducer and activator of transcription 3): marker via orthology, IEA based on STAT3 (Hsa)
- Mir184 (microRNA 184): marker via orthology, IEA based on MIR184 (Hsa)
- Rnase2b (ribonuclease, RNase A family, 2B (liver, eosinophil-derived neurotoxin)): marker via orthology, IEA based on RNASE3 (Hsa)
- Mill1 (MHC I like leukocyte 1): marker via orthology, IEA based on MICA (Hsa)
- Il2ra (interleukin 2 receptor, alpha chain): marker via orthology, IEA based on IL2RA (Hsa)
- Ear4 (eosinophil-associated, ribonuclease A family, member 4): marker via orthology, IEA based on RNASE3 (Hsa)
- Hspa1a (heat shock protein family A (Hsp70) member 1A): implicated via orthology, IEA based on HSPA1A (Hsa)
- Hba-a1 (hemoglobin alpha, adult chain 1): marker via orthology, IEA based on HBA1 (Hsa), HBA2 (Hsa)
- Fosl2 (fos-like antigen 2): implicated, TAS (Tg(H2-K-Fosl2,-EGFP)13Wag) PMID:18641127
- Chit1 (chitinase 1): marker via orthology, IEA based on CHIT1 (Hsa)
- Cflar (CASP8 and FADD-like apoptosis regulator): marker via orthology, IEA based on CFLAR (Hsa)
- Pot1a (protection of telomeres 1A): implicated, TAS (Pot1a<em1Blas>) PMID:40954016
- Ackr1 (atypical chemokine receptor 1): marker via orthology, IEA based on ACKR1 (Hsa)
- Muc1 (mucin 1, transmembrane): marker via orthology, IEA based on MUC1 (Hsa)
- Tslp (thymic stromal lymphopoietin): marker via orthology, IEA based on TSLP (Hsa)
- Hbb-b2 (hemoglobin, beta adult minor chain): marker via orthology, IEA based on HBB (Hsa)
- Crlf2 (cytokine receptor-like factor 2): marker via orthology, IEA based on CRLF2 (Hsa)
- Mir31 (microRNA 31): marker via orthology, IEA based on MIR31 (Hsa)
- Cxcl14 (C-X-C motif chemokine ligand 14): marker via orthology, IEA based on CXCL14 (Hsa)
- Ear14 (eosinophil-associated, ribonuclease A family, member 14): marker via orthology, IEA based on RNASE3 (Hsa)
- F3 (coagulation factor III, tissue factor): marker via orthology, IEA based on F3 (Hsa)
- Mmp3 (matrix metallopeptidase 3): marker via orthology, IEA based on MMP3 (Hsa)
- Apoa1 (apolipoprotein A-I): marker via orthology, IEA based on APOA1 (Hsa)
- H2-Eb2 (histocompatibility 2, class II antigen E beta2): implicated via orthology, IEA based on HLA-DRB1 (Hsa)
- Hbb-bh2 (hemoglobin beta, bh2): marker via orthology, IEA based on HBB (Hsa)
- Ehmt2 (euchromatic histone lysine N-methyltransferase 2): implicated via orthology, IEA based on EHMT2 (Hsa)
- Rora (RAR-related orphan receptor alpha): marker via orthology, IEA based on RORA (Hsa)
- Setd2 (SET domain containing 2): implicated via orthology, IEA based on SETD2 (Hsa)
- Rnase2a (ribonuclease, RNase A family, 2A (liver, eosinophil-derived neurotoxin)): marker via orthology, IEA based on RNASE3 (Hsa)
- Akt1 (Akt serine/threonine kinase 1): marker via orthology, IEA based on AKT1 (Hsa)
- Thbd (thrombomodulin): marker via orthology, IEA based on THBD (Hsa)
- Hbb-bt (hemoglobin, beta adult t chain): marker via orthology, IEA based on HBB (Hsa)
- Hspa1l (heat shock protein 1-like): implicated via orthology, IEA based on HSPA1L (Hsa)
- Serpine2 (serine (or cysteine) peptidase inhibitor, clade E, member 2): marker via orthology, IEA based on SERPINE2 (Hsa)
- Ntrk2 (neurotrophic tyrosine kinase, receptor, type 2): marker via orthology, IEA based on NTRK2 (Hsa)
- Hbb-b1 (hemoglobin, beta adult major chain): marker via orthology, IEA based on HBB (Hsa)
- Ear2 (eosinophil-associated, ribonuclease A family, member 2): marker via orthology, IEA based on RNASE3 (Hsa)
- Parp1 (poly (ADP-ribose) polymerase family, member 1): marker via orthology, IEA based on PARP1 (Hsa)
- Ear6 (eosinophil-associated, ribonuclease A family, member 6): marker via orthology, IEA based on RNASE3 (Hsa)
- Mapt (microtubule-associated protein tau): implicated via orthology, IEA based on MAPT (Hsa)
- Mmp1a (matrix metallopeptidase 1a (interstitial collagenase)): marker via orthology, IEA based on MMP1 (Hsa)
- Mmp1b (matrix metallopeptidase 1b (interstitial collagenase)): marker via orthology, IEA based on MMP1 (Hsa)
- Sftpc (surfactant associated protein C): implicated, TAS (Sftpc<tm1Mfbs>) PMID:29920187
- Ptgs2 (prostaglandin-endoperoxide synthase 2): marker via orthology, IEA based on PTGS2 (Hsa)
- Nedd4l (neural precursor cell expressed, developmentally down-regulated gene 4-like): implicated, TAS (Nedd4l<tm1.1Hkb>) PMID:32332792
- Ear10 (eosinophil-associated, ribonuclease A family, member 10): marker via orthology, IEA based on RNASE3 (Hsa)
- Ear3 (eosinophil-associated, ribonuclease A family, member 3): marker via orthology, IEA based on RNASE3 (Hsa)
- Brd4 (bromodomain containing 4): implicated via orthology, IEA based on BRD4 (Hsa)
- Slc40a1 (solute carrier family 40 (iron-regulated transporter), member 1): marker via orthology, IEA based on SLC40A1 (Hsa)
- Tfpi (tissue factor pathway inhibitor): marker via orthology, IEA based on TFPI (Hsa)
- H2-Eb1 (histocompatibility 2, class II antigen E beta): implicated via orthology, IEA based on HLA-DRB1 (Hsa)
- Ccr3 (C-C motif chemokine receptor 3): marker via orthology, IEA based on CCR3 (Hsa)
- Ear1 (eosinophil-associated, ribonuclease A family, member 1): marker via orthology, IEA based on RNASE3 (Hsa)
- Ddr1 (discoidin domain receptor family, member 1): implicated via orthology, IEA based on Ddr1 (Rno) | marker via orthology, IEA based on DDR1 (Hsa)
- Fgfr2 (fibroblast growth factor receptor 2): marker via orthology, IEA based on FGFR2 (Hsa)
- Klrk1 (killer cell lectin-like receptor subfamily K, member 1): marker via orthology, IEA based on KLRK1 (Hsa)
- Hspa1b (heat shock protein family A (Hsp70) member 1B): implicated via orthology, IEA based on HSPA1B (Hsa)
- Il1rl1 (interleukin 1 receptor-like 1): marker via orthology, IEA based on IL1RL1 (Hsa)
- Mill2 (MHC I like leukocyte 2): marker via orthology, IEA based on MICA (Hsa)
- Tnf (tumor necrosis factor): implicated, TAS (Tg(SFTPC-Tnf)2Pva) PMID:7542280
- Smad6 (SMAD family member 6): marker via orthology, IEA based on SMAD6 (Hsa)
- Cxcl5 (C-X-C motif chemokine ligand 5): marker via orthology, IEA based on CXCL5 (Hsa)
- Smad2 (SMAD family member 2): marker via orthology, IEA based on SMAD2 (Hsa)

Disease: idiopathic pulmonary fibrosis
A pulmonary fibrosis that is characterized by scarring of the lung characterized by stiffness in the lungs and makes it difficult to breathe.
Identifier: DOID:0050156
Synonyms: cryptogenic fibrosing alveolitis; familial idiopathic pulmonary fibrosis; fibrocystic pulmonary dysplasia; fibrocystic pulmonary dysplasias; Idiopathic Fibrosing Alveolitis, Chronic Form; idiopathic pulmonary fibroses
Parent terms: is a autosomal dominant disease; is a pulmonary fibrosis
